Gene set: hermaphrodite genitalia development (GO:0040035)
Species: Caenorhabditis elegans
Database: WormEnrichr library GO Biological Process GeneRIF
Set type: genes linked to the term through PubMed papers that mention both

Genes (63):
- blmp-1 (B lymphocyte-induced maturation protein 1 homolog)
- cdc-25.3 (M-phase inducer phosphatase cdc-25.3)
- cdc-48.1 (Transitional endoplasmic reticulum ATPase homolog 1)
- cdk-1 (Cyclin-dependent kinase 1)
- cdk-2 (Cyclin-dependent kinase 2;cyclin-dependent kinase)
- cpb-3 (Cytoplasmic polyadenylation element-binding protein 3)
- cul-2 (Cullin-2)
- cye-1 (G1/S-specific cyclin-E)
- cyn-4 (Peptidyl-prolyl cis-trans isomerase 4)
- daz-1 (DAZ protein 1)
- ddx-23 (putative ATP-dependent RNA helicase DDX23)
- dre-1 (F-box domain-containing protein;F-box protein dre-1)
- egl-13 (HMG box domain-containing protein;Transcription factor egl-13)
- egl-30 (Guanine nucleotide-binding protein subunit alpha)
- egl-43 (Zinc finger protein egl-43)
- fbf-1 (Fem-3 mRNA-binding factor 1)
- fem-3 (Sex-determination protein fem-3)
- folt-1 (Folate transporter 1)
- fos-1 (Transcription factor fos-1)
- gar-3 (Muscarinic acetylcholine receptor gar-3)
- gld-1 (Female germline-specific tumor suppressor gld-1)
- gld-2 (Poly(A) RNA polymerase gld-2;polynucleotide adenylyltransferase)
- gld-4 (Poly(A) RNA polymerase gld-4)
- hlh-2 (Helix-loop-helix protein hlh-2)
- ina-1 (Integrin alpha ina-1)
- let-23 (Receptor tyrosine-protein kinase let-23;receptor protein-tyrosine kinase)
- lin-1 (ETS domain-containing protein)
- lin-12 (lin-12/Notch intracellular domain)
- lin-35 (Retinoblastoma-like protein homolog lin-35)
- lin-39 (Homeobox protein lin-39)
- meg-1 (Protein meg-1)
- meg-2 (Protein meg-2)
- mel-46 (ATP-dependent RNA helicase;Helicase C-terminal domain-containing protein)
- mep-1 (MOG interacting and ectopic P-granules protein 1)
- mig-10 (Abnormal cell migration protein 10)
- mig-15 (Serine/threonine-protein kinase mig-15)
- mig-38 (Abnormal cell migration protein 38)
- mrg-1 (Mortality factor related protein 1)
- msp-51 (Major sperm protein 19/31/40/45/50/51/53/59/61/65/81/113/142)
- nck-1 (NCK (Non-Catalytic region of tyrosine Kinase) adaptor protein family)
- nos-1 (Nanos-type domain-containing protein)
- nos-2 (Nanos-type domain-containing protein)
- nos-3 (Nanos-type domain-containing protein)
- pat-2 (Integrin alpha pat-2)
- pro-1 (Pre-rRNA-processing protein pro-1)
- pro-2 (Nucleolar complex protein 2 homolog)
- pro-3 (Protein SDA1 homolog)
- puf-8 (PUM-HD domain-containing protein)
- rrf-3 (RNA-directed RNA polymerase)
- sand-1 (Vacuolar fusion protein MON1 homolog)
- spe-19 (CX domain-containing protein)
- spe-4 (Presenilin spe-4)
- spe-41 (Transient receptor ion channel domain-containing protein)
- spe-8 (Spermatocyte protein spe-8)
- swm-1 (Serine protease inhibitor swm-1)
- tra-1 (Sex-determining transformer protein 1)
- try-5 (Trypsin-like protease try-5)
- unc-52 (Basement membrane proteoglycan;Basement membrane-specific heparan sulfate proteoglycan core protein;Ig-like domain-containing protein)
- vab-3 (Paired box protein 6 homolog)
- vbh-1 (RNA helicase)
- vps-32.1 (Charged multivesicular body protein 4b)
- wdr-5.1 (WD repeat-containing protein wdr-5.1)
- wee-1.3 (Membrane-associated tyrosine- and threonine-specific cdc2-inhibitory kinase wee-1.3)
